Organism: Homo sapiens
Source: Enrichr library Jensen COMPARTMENTS
Set type: proteins located in a subcellular compartment
Resource: http://compartments.jensenlab.org/

Genes (109):
MAFF CCT3 LMLN AP2B1 SENP3 CSAD LPIN3 RN7SL1 BRCA1 DCPS KCNF1 EPX PKD2 GALP GPI PITX1 LGALS13 AQP3 HLA-DQB1 GRIA3 MAGI2 CA6 RAB11A TPO PKD1
CDKN2A OXTR PKHD1 RAB5A USH1G CLCN4 HLA-DQB2 APOL1 ALB PALB2 GALE KIF3B APOE EYS IL31RA MARVELD2 PI4KB SLC27A5 TMSB10 BBS2 CTSB UHMK1 ARF1 SNED1 FPR1
TBPL1 CA5A GATD3 PSAP ELOVL2 ENTPD8 TMPRSS13 BCL2 KRAS GSC MORN1 SNAP29 DNM2 MRTFA SRRM1 TF PKHD1L1 TFRC GABARAPL2 EHD3 PSMD4 SIL1 CPN1 NMT1 DYNLT1
CA7 ATG10 TNFRSF10C RAD51D EHD1 SCGB1D4 GABARAPL1 SUMF2 FDPS PPP1R3B LGALS3BP NUDC IFT20 BRCA2 ARL3 TBXT RBP1 PPP2CA PPP1R3C ADTRP KIFAP3 PRKD1 ARL13B CNR1 CA8
HNF1B PPID ENTPD2 C1S FDFT1 CPB2 SRP54 SEPTIN9 FANCL

Gene set: Ciliary pocket
